myosin binding
Mus musculus, Gene Ontology annotations

Binding to a myosin; myosins are any of a superfamily of molecular motor proteins that bind to actin and use the energy of ATP hydrolysis to generate force and movement along actin filaments.

Identifier: GO:0017022
Parent terms: is a cytoskeletal protein binding
Child terms with annotated genes: myosin I binding (1); myosin V binding (20); myosin light chain binding (7); myosin heavy chain binding (13); myosin II binding (10); myosin VI binding (3)
Aspect: molecular function
Evidence codes: IBA biological aspect of ancestor; IDA direct assay; IEA electronic annotation; IPI physical interaction; ISO sequence orthology; NAS non-traceable author statement

Genes annotated directly (16):
- Gipc1 (GIPC PDZ domain containing family, member 1): enables, IPI with UniProtKB:Q14784 PMID:16908842
- Anks4b (ankyrin repeat and sterile alpha motif domain containing 4B): enables, IPI with UniProtKB:Q6PIF6 (has input Myo7b) PMID:31644917
- Vezt (vezatin, adherens junctions transmembrane protein): enables, IEA
- Arfgef2 (ARF guanine nucleotide exchange factor 2): enables, ISO; IEA
- Myrip (myosin VIIA and Rab interacting protein): enables, IDA PMID:12221080; IBA; ISO PMID:11964381
- Stx1a (syntaxin 1A (brain)): enables, ISO; IEA
- Actc1 (actin, alpha, cardiac muscle 1): enables, IBA; IEA; ISO
- Trak1 (trafficking protein, kinesin binding 1): enables, IBA
- Ush2a (usherin): enables, IPI with Myo7a (has input Myo7a) PMID:17567809; IEA; ISO
- Trim32 (tripartite motif-containing 32): enables, IPI with Myh9 (has input Myh9) PMID:16243356
- Adgrv1 (adhesion G protein-coupled receptor V1): enables, IPI with Myo7a (has input Myo7a) PMID:17567809
- Trim2 (tripartite motif-containing 2): enables, NAS PMID:11432975
- Mlph (melanophilin): enables, IDA PMID:11856727; IBA; ISO
- Trpm7 (transient receptor potential cation channel, subfamily M, member 7): enables, IPI with Myh9 (has input Myh9) PMID:16407977
- Hap1 (huntingtin-associated protein 1): enables, IBA
- Cald1 (caldesmon 1): enables, IEA

Genes annotated directly: enables, ISO (5):
Cnga3 Fxyd1 Mybpc3 Snap25 Vamp2

Genes annotated directly: enables, IEA; ISO (8):
- Rala (Ras like proto-oncogene A)
- Arfgef1 (ARF guanine nucleotide exchange factor 1)
- Larp6 (La ribonucleoprotein 6, translational regulator)
- Dmd (dystrophin, muscular dystrophy)
- Nphs1 (nephrosis 1, nephrin)
- Rhoa (ras homolog family member A)
- Kirrel1 (kirre like nephrin family adhesion molecule 1)
- Mybpc1 (myosin binding protein C, slow-type)

Further genes annotated to more specific terms (49):
Ampd1 Axl Calml4 Coro1a Cxcr4 Fus Gcsam Gria1 Gsn Iqgap3 Limch1 Llgl1 Llgl2 Lmtk2 Myl12b Myl9 Mylk2 Myo19 Myoc Nherf1 Nkd2 Npc1l1 Pdlim2 Pycard Rab10
Rab11a Rab11b Rab14 Rab25 Rab27a Rab27b Rab39b Rab3a Rab3b Rab3c Rab3d Rab6a Rab6b Rab8a Shroom1 Shroom4 Spata6 Spata6l Sptbn5 Stxbp5 Stxbp5l Taok1 Tom1 Ush1c
